ZNF280C (zinc finger protein 280C)
Homo sapiens, TransmiR v3, ChIP-seq

Level 1: binding at a predicted promoter (4):
- hsa-mir-6784
- hsa-mir-3648-2
- hsa-mir-12136
- hsa-mir-10396a

Level 2: binding at a promoter supported by high-throughput data (3):
hsa-mir-6806, hsa-mir-1914, hsa-mir-647
